Relations of Homo sapiens PPP6C in curated interaction databases, through Pathway Commons

PPP6C interacts with ABCE1 (BioGRID) [PMID 25659154]; ACLY (BioGRID) [PMID 22863883]; ACTB (BioGRID) [PMID 35831314]; ANKHD1 (HPRD) [PMID 14743216]; ANKRD28 (IntAct/BioGRID) [PMID 18186651, 21187329, 24255178, 27684187, 27880917, 28330616 and 3 more]; ANKRD44 (IntAct/BioGRID/HPRD) [PMID 18186651, 21187329, 24255178, 26186194, 28330616, 28514442 and 1 more]; ANKRD52 (IntAct/BioGRID/HPRD) [PMID 18186651, 21187329, 24255178, 27880917, 28330616, 33961781 and 1 more]; ANXA5 (BioGRID) [PMID 27684187]; AP2B1 (BioGRID) [PMID 27684187]; API5 (BioGRID) [PMID 27684187]; ARAF (IntAct/BioGRID) [PMID 25852190]; ARF4 (BioGRID) [PMID 27684187]; ARHGAP22 (IntAct/BioGRID) [PMID 32203420]; ARHGEF2 (IntAct/BioGRID) [PMID 24255178, 27684187, 27880917, 29089450]; ATP1A1 (BioGRID) [PMID 27684187]; ATP2A2 (BioGRID) [PMID 27684187]; AURKA (IntAct/BioGRID) [PMID 23443559, 32707033, 32989298, 36736316]; AURKB (BioGRID) [PMID 23443559, 31586073, 36736316]; AXL (BioGRID) [PMID 36736316]; BAD (IntAct/BioGRID) [PMID 31980649]; BAP1 (BioGRID) [PMID 35446349]; BCAP31 (BioGRID) [PMID 27684187]; BCKDHA (IntAct/BioGRID) [PMID 28330616]; BCKDHB (IntAct/BioGRID) [PMID 28330616]; BIRC6 (BioGRID) [PMID 33961781].
PPP6C interacts with BMX (IntAct/BioGRID) [PMID 31980649]; BRAF (BioGRID) [PMID 27684187]; BRCA1 (BioGRID) [PMID 22990118, 26831064]; C9orf78 (BioGRID) [PMID 35241646]; CAD (BioGRID) [PMID 27684187]; CANX (BioGRID) [PMID 27684187]; CCNF (BioGRID) [PMID 36114006]; CCT2 (IntAct/BioGRID) [PMID 27684187, 28330616, 33961781, 35271311]; CCT3 (IntAct/BioGRID) [PMID 28330616]; CCT4 (IntAct/BioGRID) [PMID 28330616]; CCT5 (IntAct/BioGRID) [PMID 28330616]; CCT6A (IntAct/BioGRID) [PMID 28330616]; CCT7 (IntAct/BioGRID) [PMID 28330616]; CCT8 (BioGRID) [PMID 27684187]; CD74 (IntAct) [PMID 30833792]; CEP19 (IntAct/BioGRID) [PMID 26638075]; CEP44 (IntAct/BioGRID) [PMID 26638075]; CFTR (IntAct) [PMID 26618866, 36012204]; CGAS (BioGRID) [PMID 30471916]; CHUK (HPRD) [PMID 14743216]; CIC (BioGRID) [PMID 29844126]; CLIP1 (BioGRID) [PMID 35271311]; COMTD1 (BioGRID) [PMID 33961781]; COPA (BioGRID) [PMID 27684187]; CSE1L (BioGRID) [PMID 27684187].
PPP6C interacts with CSNK1D (BioGRID) [PMID 23864707]; CUL1 (BioGRID/HPRD) [PMID 14743216, 35831314]; CUL3 (BioGRID) [PMID 35563538]; CYLD (BioGRID) [PMID 31067453]; DBT (IntAct/BioGRID) [PMID 28330616]; DDRGK1 (BioGRID) [PMID 32807901]; DDX1 (BioGRID) [PMID 27684187]; DDX60 (IntAct/BioGRID) [PMID 30833792]; DLD (IntAct/BioGRID) [PMID 28330616]; DNAJC2 (BioGRID) [PMID 33957083]; DYNC1H1 (BioGRID) [PMID 27684187]; DYRK2 (IntAct) [PMID 32707033]; E2F1 (BIND) [PMID 12808131]; EEF1AKMT3 (BioGRID) [PMID 23349634]; EEF1G (BioGRID) [PMID 27684187]; EEF2 (BioGRID) [PMID 27684187]; EGFR (BioGRID) [PMID 23956138]; EGLN3 (BioGRID) [PMID 26972000]; EIF3E (IntAct/BioGRID) [PMID 26496610]; ELAVL1 (BioGRID) [PMID 19322201]; ELK1 (IntAct/BioGRID) [PMID 31980649]; EPRS1 (BioGRID) [PMID 27684187]; ESR2 (IntAct/BioGRID) [PMID 25604459, 29509190]; ETFA (BioGRID) [PMID 27684187]; FASN (BioGRID) [PMID 27684187].
PPP6C interacts with FBXO6 (BioGRID) [PMID 22268729]; FBXW11 (HPRD) [PMID 14743216]; FZR1 (BioGRID) [PMID 33306668]; GANAB (BioGRID) [PMID 27684187]; GAPDH (BioGRID) [PMID 27684187]; GCN1 (BioGRID) [PMID 27684187]; GMPS (BioGRID) [PMID 27684187]; GNS (BioGRID) [PMID 35831314]; HIF1AN (BioGRID) [PMID 26972000]; HNF4A (BIND) [PMID 14988562]; HOOK3 (BioGRID) [PMID 28718761]; HSP90AA1 (BioGRID) [PMID 27684187]; HSP90AB1 (BioGRID) [PMID 27684187]; HSPA1A (BioGRID) [PMID 27684187]; HSPA1B (BioGRID) [PMID 27684187]; HSPA5 (BioGRID) [PMID 27684187]; HSPA7 (BioGRID) [PMID 27684187]; HSPA8 (IntAct/BioGRID) [PMID 27684187, 29568061]; HSPH1 (BioGRID) [PMID 27684187]; HTT (IntAct/BioGRID) [PMID 25959826]; IDH1 (BioGRID) [PMID 27684187]; IGBP1 (IntAct/BioGRID/HPRD) [PMID 9647778, 16085932, 18186651, 24255178, 26496610, 27684187 and 4 more]; IGF1R (BioGRID) [PMID 27684187]; IKBKE (HPRD) [PMID 14743216]; ILK (IntAct/BioGRID) [PMID 25852190].
PPP6C interacts with IPO7 (BioGRID) [PMID 27684187]; IRAK1 (IntAct/BioGRID) [PMID 32707033]; KIAA1549 (BioGRID) [PMID 27684187]; KRAS (BioGRID) [PMID 27684187]; KRT8 (IntAct/BioGRID) [PMID 27880917]; LASP1 (BioGRID) [PMID 27684187]; LMBR1L (BioGRID) [PMID 31073040]; LRPPRC (BioGRID) [PMID 27684187]; LRRK2 (IntAct) [PMID 31046837]; MAP2K1 (BioGRID) [PMID 27684187]; MAP3K7 (IntAct/BioGRID) [PMID 17079228, 19955178, 35842423]; MAST3 (IntAct/BioGRID) [PMID 25852190]; MAVS (BioGRID) [PMID 29053956]; MAX (BIND) [PMID 12808131]; MINDY4 (BioGRID) [PMID 29795372]; MOB1A (IntAct/BioGRID) [PMID 24255178, 37536630]; MOB1B (IntAct/BioGRID) [PMID 24255178]; MTX2 (HPRD) [PMID 14743216, 18186651]; MYC (BIND/IntAct/BioGRID) [PMID 12808131, 17314511, 29467282]; MYL12B (BioGRID) [PMID 35271311]; MYO10 (BioGRID) [PMID 36861887]; NCL (BioGRID) [PMID 27684187]; NFKB2 (BioGRID/HPRD) [PMID 14743216, 35831314]; NFKBIE (IntAct/DIP/HPRD) [PMID 14743216]; NME2 (BioGRID) [PMID 27684187].
PPP6C interacts with NMRAL1 (BioGRID) [PMID 31796584]; NOS2 (BioGRID) [PMID 23438482]; NR2C2 (BioGRID) [PMID 30463901]; NTRK1 (BioGRID) [PMID 25921289]; NUDC (BioGRID) [PMID 27684187]; OLA1 (BioGRID) [PMID 27684187]; P2RY6 (IntAct/BioGRID) [PMID 30833792]; PCBP1 (BioGRID) [PMID 27684187]; PCGF1 (BioGRID) [PMID 26687479]; PGRMC1 (BioGRID) [PMID 31067491]; PIDD1 (BioGRID) [PMID 21415862]; PLEKHA4 (BioGRID) [PMID 31091453]; PLK1 (IntAct/BioGRID) [PMID 25659891, 32707033, 33961781]; POLRMT (BioGRID) [PMID 33961781]; POU5F1 (BioGRID) [PMID 26687479]; PPP1CB (BioGRID) [PMID 27684187]; PPP4C (IntAct) [PMID 17353931]; PPP6R1 (IntAct/BioGRID/HPRD) [PMID 14743216, 16769727, 18186651, 20065038, 21187329, 24255178 and 6 more]; PPP6R2 (IntAct/BioGRID) [PMID 16769727, 18186651, 20065038, 21187329, 24255178, 27684187 and 4 more]; PPP6R3 (IntAct/BioGRID/HPRD) [PMID 18186651, 20065038, 21187329, 22939629, 24255178, 26344197 and 4 more]; PRKAA2 (IntAct/BioGRID) [PMID 32707033]; PRKDC (IntAct/BioGRID) [PMID 20065038, 24255178, 27684187, 28330616]; PRKN (BioGRID) [PMID 35256949]; PSMA1 (BioGRID) [PMID 27684187]; PSMA2 (BioGRID) [PMID 27684187].
PPP6C interacts with PSMA4 (BioGRID) [PMID 27684187]; PSMA5 (BioGRID) [PMID 27684187]; PSMB5 (BioGRID) [PMID 27684187]; PSMC2 (BioGRID) [PMID 27684187]; PSMC4 (BioGRID) [PMID 27684187]; PSMC6 (BioGRID) [PMID 27684187]; PSMD2 (BioGRID) [PMID 27684187]; PSMD3 (BioGRID) [PMID 27684187]; PSMD4 (BioGRID) [PMID 27684187]; RAB10 (BioGRID) [PMID 27684187]; RAB40C (BioGRID) [PMID 35512830]; RAF1 (BioGRID) [PMID 36244648]; RASA1 (IntAct/BioGRID) [PMID 31980649]; RCHY1 (BioGRID) [PMID 34091597]; RCN1 (BioGRID) [PMID 27684187]; RECQL4 (BioGRID) [PMID 29229926]; REL (BioGRID/HPRD) [PMID 14743216, 35831314]; RELA (BioGRID/HPRD) [PMID 14743216, 35831314]; RHOA (IntAct/BioGRID) [PMID 31980649]; RIGI (BioGRID) [PMID 29053956]; RIN3 (BioGRID) [PMID 32552912]; RIPK4 (IntAct/BioGRID) [PMID 26972000]; RNF2 (BioGRID) [PMID 24457600]; RNF43 (BioGRID) [PMID 35676246]; RPL10 (BioGRID) [PMID 27684187].
PPP6C interacts with RPL27 (BioGRID) [PMID 27684187]; RPL27A (BioGRID) [PMID 27684187]; RPL3 (BioGRID) [PMID 27684187]; RPL5 (BioGRID) [PMID 27684187]; RPL7 (BioGRID) [PMID 27684187]; RPL7A (BioGRID) [PMID 27684187]; RPL8 (BioGRID) [PMID 27684187]; RPP14 (HPRD) [PMID 14743216, 18186651]; RPS3 (BioGRID) [PMID 27684187]; SHMT2 (BioGRID) [PMID 27684187]; SKP1 (BioGRID/HPRD) [PMID 14743216, 35831314]; SLC15A3 (IntAct/BioGRID) [PMID 30833792]; SLC16A11 (IntAct) [PMID 28666119]; SP1 (IntAct/BioGRID) [PMID 35140242]; SP7 (IntAct/BioGRID) [PMID 35140242]; SRRT (BioGRID) [PMID 22863883]; SSB (BioGRID) [PMID 27684187]; STK40 (BioGRID) [PMID 28089446]; SUZ12 (BioGRID) [PMID 27634302]; TAB2 (BioGRID) [PMID 19955178]; TAF1 (BIND) [PMID 12808131]; TBK1 (BioGRID) [PMID 14743216]; TCP1 (IntAct/BioGRID) [PMID 28330616]; TGFBR1 (BIND/HPRD) [PMID 15761153]; TIPARP (BioGRID) [PMID 35439318].
PPP6C interacts with TIPRL (IntAct/BioGRID) [PMID 16085932, 17384681, 24255178, 27880917]; TNF (BioGRID) [PMID 35842423]; TPM4 (IntAct/BioGRID) [PMID 28330616]; TRIM14 (BioGRID) [PMID 29053956]; TRIM28 (BioGRID) [PMID 27684187]; TRIM67 (BioGRID) [PMID 36215168]; TRMT2A (BioGRID) [PMID 33961781]; TUBA4A (BioGRID) [PMID 27684187]; TUBB6 (IntAct/BioGRID) [PMID 24255178]; TUFM (BioGRID) [PMID 27684187]; UBE2O (BioGRID) [PMID 36273042]; UFL1 (BioGRID) [PMID 32807901]; UNC93B1 (IntAct/BioGRID) [PMID 30833792]; USP10 (BioGRID) [PMID 29395067]; USP7 (BioGRID) [PMID 22863883]; UTRN (BioGRID) [PMID 33961781]; VAC14 (IntAct/BioGRID) [PMID 32296183]; VARS1 (BioGRID) [PMID 27684187, 35831314]; VCP (BioGRID) [PMID 23383273]; WRNIP1 (BioGRID) [PMID 29053956]; XPO1 (BioGRID) [PMID 26673895]; XRCC5 (BioGRID) [PMID 27684187]; XRCC6 (BioGRID) [PMID 27684187]; YWHAE (BioGRID) [PMID 27684187]; YWHAQ (BioGRID) [PMID 27684187].
PPP6C interacts with ZNRF2 (BioGRID) [PMID 27244671]; ZRANB1 (BioGRID) [PMID 35944360]; ZXDA (BioGRID) [PMID 35813202].
PPP6C is in a complex with ANKRD28 (CORUM) [PMID 14743216]; BTRC (CORUM) [PMID 14743216]; CHUK (CORUM) [PMID 14743216]; CUL1 (CORUM) [PMID 14743216]; IKBKE (CORUM) [PMID 14743216]; NFKB2 (CORUM) [PMID 14743216]; PPP6R1 (CORUM) [PMID 14743216]; PPP6R2 (CORUM) [PMID 14743216]; REL (CORUM) [PMID 14743216]; RELA (CORUM) [PMID 14743216]; SKP1 (CORUM) [PMID 14743216].